Set: r4 part of vestibular sensory column
Species: Mus musculus (genes given as human orthologs)
Database: Harmonizome dataset Allen Brain Atlas Adult Mouse Brain Tissue Gene Expression Profiles
Set type: tissue
Association: gene-tissue associations by differential expression of gene across tissues
Measurement: gene expression by in situ hybridization

High expression (240):
MS4A5, EXOC3L1, RGP1, GGA3, OSM, DDX52, KIF3B, GLS2, MRPL20, PTRHD1, FBXL8, AZGP1, SALL4, SCGB3A1, UBE2R2, TMEM169, BPIFC, OSBPL7, CC2D1B, MRPL34, SLC10A3, FUT9, RECQL4, KCNJ13, MPC1,
MRS2, PDE12, C1R, MPC2, ACO2, ZNF398, ZDHHC3, SMAD6, WNK1, MRPS10, KRT73, TRMU, LRRC3C, USP8, MVB12B, MRPL52, GATA1, SQSTM1, LRPPRC, SIGLEC8, HELQ, PTGER1, OGDHL, PYROXD1, OR10W1,
FMO3, SFTPC, DDX49, SMIM19, GPR107, TRIM72, RUVBL2, RNASEH1, ZNF367, FANCM, RASSF4, TYW2, POM121L2, PPA1, TCAIM, KCNJ1, BLOC1S5, MOB2, PRSS58, LDAH, CCDC42, SS18L2, CPEB3, MMP2, CCDC174,
TMEM102, ATG2A, NAPB, DMGDH, CAPRIN1, DRC2, ASAH2, NR1H2, ST13, MECR, SLC16A1, PSTK, ODF1, ZNF597, GMPR, FOXR1, OR13G1, FERMT3, HIBCH, NAALADL1, ATP23, KIFC3, PRMT9, CCDC126, SLC31A1,
CDX4, FGF16, STAM, MRPS2, HCCS, MRPL54, ESRRG, LRRC61, HPD, JAKMIP2, NAALAD2, EPHB2, STK31, BCL2L14, FANCI, TENT5D, RPP14, DUSP28, TMEM87A, UQCR10, PIGO, SENP5, UFSP2, MARK1, CCDC85B,
LYSMD1, GPR143, MSANTD3, SPATA21, ATP6V1G3, LPCAT2, KIF2B, CABLES2, TRMT10C, PLPP5, RENBP, SIX6, MRPL47, NSD1, FBXO40, MGMT, TRADD, WTAP, GTPBP3, SEC14L4, RRAGB, NOD1, BRI3, MVB12A, POFUT2,
CHPF, INSR, C3orf62, SIGLEC1, ZBTB18, VAMP8, HECTD1, TTK, NDUFA10, TRNP1, RDH14, FGD1, TSEN15, TREX2, NDUFB3, APOL2, EPM2A, PSMC1, UBR1, ACAD9, PIGG, SHISAL2B, FBXO5, SLC60A2, B9D1,
CHCHD7, PALS1, CSNK1D, PRMT3, ZNF444, CCDC68, RABGEF1, ZNF354B, OCEL1, MRPL13, KCND1, MEP1B, LRBA, HAT1, KCNJ10, KNOP1, GLIS2, S100A13, LIPF, MRE11, TSEN54, CDKL1, GIMAP1-GIMAP5, SLC10A6, PKN3,
MRPL3, SELENOO, NPB, BICD2, TEKT5, KLHL6, RIC3, COX11, DNAJC18, IL1A, FRMD5, NDUFA3, SLC25A33, IVD, NIF3L1, NFASC, CUEDC2, TNFAIP3, GPR183, ARHGAP15, CD151, TRIM37, ADAMTS3, COL14A1, URB2,
PARP2, DIS3, BABAM1, ERAL1, TBC1D2B, FITM2, GARS1, ALKBH6, TFDP2, ZNF212, FYTTD1, RBAK, SUCNR1, TDP2, ITPR2

Low expression (171):
RAMP1, PPEF2, CXCL13, SLC33A2, CCDC27, TAF12, RHCG, SLC25A38, SLC14A2, UQCRQ, LIX1, MCM3, CRIP1, CATSPERG, SECTM1, SPINDOC, DGKG, DAB1, MPO, NUPR1, CALHM5, PCDH18, SERPINB13, MAB21L3, TGFB1I1,
LCN6, OPLAH, VAX1, PLOD2, PRKCA, RASL11A, CST11, C1QTNF2, GDF2, CRY2, PELI1, RBM4B, CLDN8, MICAL1, ZNF778, ACTL7B, PLB1, COL18A1, RNASE13, FREY1, MID1, PCDHA2, LCN2, NXPH2, RASSF1,
CIAO3, SLC12A7, EXOC6, OPN1LW, FCER2, RNASE10, DNASE1L3, AKNAD1, TSPAN10, UNC5D, MAS1, WDR25, AP5M1, MPZL1, MED7, REG3G, DNASE1, ADRA2B, PDLIM5, CYTIP, RAB5C, LHFPL2, SLC6A6, LRRIQ4, ALG9,
GNAT2, SCN3A, NOS3, MARCHF1, CBX2, WDHD1, SERPINI2, MIMS2, KNL1, DAPK2, TREM1, UGT2A2, CIDEA, LLGL2, CCSAP, IYD, ARID1B, MSR1, C9orf43, KRI1, PARD3, CGA, RNF2, POLR3H, GHRHR,
ZIC2, NAA35, VSIR, EPHA7, UHRF1, C3AR1, RNF183, KLK12, IRF7, PER1, CCN4, ADAM10, MARVELD1, SPINT1, RFX3, RTN4RL1, TMEM164, RTCB, ARG2, CYP21A2, RFLNB, SLTM, SLC38A11, LRATD1, SUSD5,
OSBPL3, CERCAM, EFHB, MTMR9, MYOCD, NOX4, HOOK1, PRG2, PSMB8, POGLUT2, KLF4, PDILT, IGSF8, UBE2G2, LTF, ZNF496, CPSF7, RBP4, CAPN10, CALCRL, DAGLA, TIPE3, OR56A3, PLAC1, PSME1,
LYPD5, ASIC2, CDPF1, ENOX1, BPIFB3, ARPC1B, FOS, WT1, CRABP2, C16orf96, NT5C2, POU5F1, THAP1, FBXL6, SLX9, NTF3, SAR1A, SLC36A2, SCN3B, JPH4, DKKL1
